HP_ABNORMAL_CARDIAC_TEST
Homo sapiens, MSigDB 2026.2.Hs, Human Phenotype Ontology

Abnormal cardiac test. Abnormal test result of cardiovascular physiology. []

Exact source: HP:0500015

Members (7):
HMGCR, SCN5A, NPPA, TTR, SVIL, DSG2, PSMB9
